# MP:0005028 abnormal trophectoderm morphology

Organism: Mus musculus
Source: Enrichr library MGI Mammalian Phenotype 2017
Set type: genes associated with a phenotype

Genes (16):
- Atad3a (ATPase family, AAA domain containing 3A)
- Cdh1 (cadherin 1)
- Cdx2 (caudal type homeobox 2)
- Cenpa (centromere protein A)
- Cr1l (complement C3b/C4b receptor 1 like)
- Cul3 (cullin 3)
- Gmnn (geminin)
- Hba (hemoglobin alpha chain complex)
- Klf5 (Kruppel-like transcription factor 5)
- Nbn (nibrin)
- Ndufa13 (NADH:ubiquinone oxidoreductase subunit A13)
- Pikfyve (phosphoinositide kinase, FYVE type zinc finger containing)
- Ptpn11 (protein tyrosine phosphatase, non-receptor type 11)
- Trim28 (tripartite motif-containing 28)
- Zfp830 (zinc finger protein 830)
- Zpr1 (ZPR1 zinc finger)
